Gene set: Protein Biosynthetic Process (GO:0160307)
Species: Homo sapiens
Database: Enrichr library GO Biological Process 2026
Set type: genes annotated to a Gene Ontology biological process
Resource: http://www.geneontology.org/

Genes (147):
ABCF1 AGO2 ASMT COPS5 DARS1 DHPS EEF1A1 EEF1A2 EIF4EBP2 EIF4G1 FARSB FAU GSPT1 GSPT2 HARS1 HARS2 HBS1L IGF2BP3 MRPL10 MRPL11 MRPL12 MRPL13 MRPL18 MRPL22 MRPL23
MRPL24 MRPL27 MRPL28 MRPL3 MRPL32 MRPL34 MRPL35 MRPL36 MRPL37 MRPL41 MRPL42 MRPL43 MRPL51 MRPL52 MRPL55 MRPL9 MRPS11 MRPS12 MRPS14 MRPS15 MRPS16 MRPS17 MRPS18A MRPS18B MRPS18C
MRPS21 MRPS33 MRPS5 MRPS6 MRPS7 MRRF NACA PABPC4 RARS1 RPL10 RPL10A RPL10L RPL11 RPL12 RPL13 RPL13A RPL14 RPL15 RPL17 RPL18 RPL18A RPL19 RPL21 RPL22 RPL23
RPL23A RPL24 RPL26 RPL27 RPL27A RPL28 RPL29 RPL3 RPL30 RPL31 RPL32 RPL34 RPL35 RPL35A RPL36 RPL36A RPL37 RPL37A RPL38 RPL39 RPL3L RPL4 RPL41 RPL5 RPL6
RPL7 RPL7A RPL8 RPL9 RPLP0 RPLP1 RPLP2 RPS10 RPS11 RPS12 RPS13 RPS14 RPS15 RPS15A RPS16 RPS17 RPS18 RPS19 RPS2 RPS20 RPS21 RPS23 RPS24 RPS25 RPS26
RPS27 RPS27A RPS27L RPS28 RPS29 RPS3A RPS4X RPS4Y1 RPS4Y2 RPS5 RPS6 RPS6KB2 RPS7 RPS8 RPSA RRBP1 SARS1 SRBD1 TNIP1 UBA52 WARS1 YARS2
